GO term: glycerol-3-phosphate metabolic process
Species: Mus musculus
Database: Gene Ontology annotations
Description: The chemical reactions and pathways involving glycerol-3-phosphate, a phosphoric monoester of glycerol.
Identifier: GO:0006072
Synonyms: glycerol-3-phosphate metabolism
Parent terms: is a alditol phosphate metabolic process
Child terms with annotated genes: glycerol-3-phosphate biosynthetic process (5); glycerol-3-phosphate catabolic process (2)
Aspect: biological process
Evidence codes: IBA biological aspect of ancestor; IDA direct assay; IEA electronic annotation; IMP mutant phenotype; ISA sequence alignment

Genes annotated directly (5):
- Gpat3 (glycerol-3-phosphate acyltransferase 3): involved in, IDA PMID:11003606
- Gpat2 (glycerol-3-phosphate acyltransferase 2, mitochondrial): acts upstream of or within, IDA PMID:14724270; IDA PMID:17689486
- Gpd2 (glycerol phosphate dehydrogenase 2, mitochondrial): acts upstream of or within, IMP PMID:12093800 | involved in, IEA; IBA
- Slc37a2 (solute carrier family 37 (glycerol-3-phosphate transporter), member 2): acts upstream of or within, ISA PMID:11112347
- Gpd1 (glycerol-3-phosphate dehydrogenase 1 (soluble)): acts upstream of or within, IMP PMID:12093800 | involved in, IEA; IBA

Genes annotated directly: involved in, IEA (4):
Gk, Gk2, Gpd1l, Gykl1

Further genes annotated to more specific terms (3):
Slc25a35, Gk5, Pck2
